Organism: Escherichia coli K-12
Source: Gene Ontology annotations
Aspect: molecular function
Evidence codes: IBA biological aspect of ancestor; IDA direct assay; IEA electronic annotation; IMP mutant phenotype

Genes annotated directly (4):
- fimB (Type 1 fimbriae regulatory protein FimB): enables, IBA
- fimE (regulator for fimA): enables, IBA
- xerD: enables, IMP PMID:8402918; IBA; IEA
- xerC: enables, IDA PMID:8402918; IBA; IEA

Complexes and other annotated entities (1):
- XerCD site-specific tyrosine recombinase complex: enables, IDA PMID:10361305

GO term: tyrosine-based site-specific recombinase activity
Catalysis of the formation of new phosphodiester bonds between a pair of short, unique DNA target sequences; occurs through a phosphotyrosyl intermediate in which the target sequence is first cleaved by the nucleophilic attack by a tyrosine in the active site.
Identifier: GO:0009037
Synonyms: site-specific tyrosine recombinase activity
Parent terms: is a site-specific recombinase activity
